# Keloid

Organism: Homo sapiens
Source: Rat Genome Database disease ontology annotations
Evidence codes: EXP inferred from experiment; IAGP association of genotype and phenotype; IEP expression pattern

A sharply elevated, irregularly shaped, progressively enlarging scar resulting from formation of excessive amounts of collagen in the dermis during connective tissue repair. It is differentiated from a hypertrophic scar (CICATRIX, HYPERTROPHIC) in that the former does not spread to surrounding tissues.

Genes annotated directly (41):
- ACTRT2 (actin related protein T2): EXP from CTD PMID:20128793
- AGPAT5 (1-acylglycerol-3-phosphate O-acyltransferase 5): IAGP from ClinVar PMID:28905881
- ALB (albumin): EXP from CTD PMID:20128793
- ARHGDIA (Rho GDP dissociation inhibitor alpha): EXP from CTD PMID:20128793
- ASAH1 (N-acylsphingosine amidohydrolase 1): IAGP from ClinVar PMID:28492532
- ASPN (asporin): EXP from CTD PMID:20128793
- CAPG (capping actin protein, gelsolin like): EXP from CTD PMID:20128793
- CLIC1 (CLIC family member 1): EXP from CTD PMID:20128793
- COL1A1 (collagen type I alpha 1 chain): EXP from CTD PMID:20128793
- COL3A1 (collagen type III alpha 1 chain): EXP from CTD PMID:20128793
- COL5A1 (collagen type V alpha 1 chain): EXP from CTD PMID:20128793; IAGP from ClinVar PMID:22696272
- COL5A2 (collagen type V alpha 2 chain): IAGP from ClinVar PMID:25741868
- COL6A1 (collagen type VI alpha 1 chain): IAGP from ClinVar PMID:25741868
- CRABP1 (cellular retinoic acid binding protein 1): EXP from CTD PMID:20128793
- EIF5A (eukaryotic translation initiation factor 5A): EXP from CTD PMID:20128793
- FGG (fibrinogen gamma chain): EXP from CTD PMID:20128793
- FLNA (filamin A): IAGP from ClinVar; IAGP from ClinVar PMID:25741868
- FOXL2 (forkhead box L2): EXP from CTD PMID:20711176
- FTH1 (ferritin heavy chain 1): EXP from CTD PMID:20128793
- FTL (ferritin light chain): EXP from CTD PMID:20128793
- HBD (hemoglobin subunit delta): EXP from CTD PMID:20128793
- KMT2A (lysine methyltransferase 2A): IAGP from ClinVar PMID:22795537
- LGALS1 (galectin 1): EXP from CTD PMID:20128793
- MIF (macrophage migration inhibitory factor): EXP from CTD PMID:20128793
- MYDGF (myeloid derived growth factor): EXP from CTD PMID:20128793
- MYL6B (myosin light chain 6B): EXP from CTD PMID:20128793
- NEDD4 (NEDD4 E3 ubiquitin protein ligase): EXP from CTD PMID:20711176
- PFN1 (profilin 1): EXP from CTD PMID:20128793
- PRDX1 (peroxiredoxin 1): EXP from CTD PMID:20128793
- PRDX2 (peroxiredoxin 2): EXP from CTD PMID:20128793
- RAN (RAN, member RAS oncogene family): EXP from CTD PMID:20128793
- S100A10 (S100 calcium binding protein A10): EXP from CTD PMID:20128793
- S100A4 (S100 calcium binding protein A4): EXP from CTD PMID:20128793
- S100A8 (S100 calcium binding protein A8): EXP from CTD PMID:20128793
- S100A9 (S100 calcium binding protein A9): EXP from CTD PMID:20128793
- SERPINB5 (serpin family B member 5): EXP from CTD PMID:20128793
- SERPINF1 (serpin family F member 1): EXP from CTD PMID:20128793; IEP PMID:20128793
- SFN (stratifin): EXP from CTD PMID:20128793
- TAGLN (transgelin): EXP from CTD PMID:20128793
- TPM1 (tropomyosin 1): EXP from CTD PMID:20128793
- TPSB2 (tryptase beta 2): EXP from CTD PMID:20128793

Further genes annotated to more specific terms (2):
- DDR2 (discoidin domain receptor tyrosine kinase 2)
- PDGFRB (platelet derived growth factor receptor beta)

Identifier: DOID:9000058
Synonyms: Keloids; KLDF
Parent terms: is a collagen disease; is a Cicatrix
Child terms with annotated genes: ocular pterygium-digital keloid dysplasia syndrome (1); Warburg-Cinotti Syndrome (1)
